# Progressive myoclonic epilepsy type 3

Organism: Homo sapiens
Source: Orphanet rare diseases and associated genes

A rare epilepsy syndrome characterized by infantile- to early childhood-onset of progressive myoclonic seizures (occasionally accompanied by generalized tonic-clonic seizures) and severe, progressive neurological regression, leading to psychomotor and cognitive decline, cerebellar ataxia, dementia and, frequently, early death. Vision loss may be associated. EEG typically reveals epileptiform activity with predominance in the posterior region and photosensitivity.

Associated genes (1):
- KCTD7 (potassium channel tetramerization domain containing 7): disease-causing germline mutation(s), PMID:22693283 PMID:22748208

Identifier: ORPHA:263516
Parent terms: is a Congenital disorder of glycosylation with neurological involvement; is a Progressive myoclonic epilepsy; is a Rare syndromic intellectual disability without multiple congenital anomalies/dysmorphic syndrome
